RecQ family helicase-topoisomerase III complex
Homo sapiens, Gene Ontology annotations

A complex containing a RecQ family helicase and a topoisomerase III homologue (a member of the topoisomerase type IA subfamily); may also include one or more additional proteins; conserved from E. coli to human.

Identifier: GO:0031422
Synonyms: RecQ helicase-Topo III complex
Parent terms: is a DNA helicase complex; part of chromosome
Aspect: cellular component
Evidence codes: IBA biological aspect of ancestor; IPI physical interaction

Genes annotated directly (4):
- RMI1 (RecQ mediated genome instability 1): part of, IPI PMID:24984776; IBA
- BLM (BLM RecQ like helicase): part of, IPI PMID:24984776
- RMI2 (RecQ mediated genome instability 2): part of, IPI PMID:24984776
- TOP3A (DNA topoisomerase III alpha): part of, IPI PMID:24984776; IBA
